Organism: Gallus gallus
Source: Gene Ontology annotations
Aspect: cellular component
Evidence codes: IEA electronic annotation

Genes annotated directly (3):
- FAM161A (family with sequence similarity 161 member A): located in, IEA
- KIF18B (kinesin family member 18B): located in, IEA
- PAFAH1B1 (platelet activating factor acetylhydrolase 1b regulatory subunit 1): located in, IEA

Further genes annotated to more specific terms (5):
- CCSAP (centriole, cilia and spindle associated protein)
- KIF18A (kinesin family member 18A)
- MAPRE1
- MAPRE3
- NUMA1 (nuclear mitotic apparatus protein 1)

GO term: astral microtubule
Any of the spindle microtubules that radiate in all directions from the spindle poles and are thought to contribute to the forces that separate the poles and position them in relation to the rest of the cell.
Identifier: GO:0000235
Parent terms: is a spindle microtubule; is a cytoplasmic microtubule; part of aster
Child terms with annotated genes: mitotic spindle astral microtubule (6)
